GO term: positive regulation of protein K63-linked deubiquitination
Species: Sus scrofa
Database: Gene Ontology annotations
Description: Any process that activates or increases the frequency, rate or extent of protein K63-linked deubiquitination.
Identifier: GO:1903006
Synonyms: up regulation of protein K63-linked deubiquitination; up-regulation of protein K63-linked deubiquitination; upregulation of protein K63-linked deubiquitination
Parent terms: is a positive regulation of protein deubiquitination; is a regulation of protein K63-linked deubiquitination
Regulates: positively regulates protein K63-linked deubiquitination
Aspect: biological process
Evidence codes: IEA electronic annotation

Genes annotated directly (2):
- NOP53 (NOP53 ribosome biogenesis factor): involved in, IEA
- VCP (valosin containing protein): involved in, IEA
